PRRT2
Homo sapiens, Harmonizome dataset Pathway Commons Protein-Protein Interactions

proline-rich transmembrane protein 2. This gene encodes a transmembrane protein containing a proline-rich domain in its N-terminal half. Studies in mice suggest that it is predominantly expressed in brain and spinal cord in embryonic and postnatal stages. Mutations in this gene are associated with episodic kinesigenic dyskinesia-1. Alternatively spliced transcript variants encoding different isoforms have been found for this gene. [provided by RefSeq, Jan 2012] (NCBI Entrez Gene Database, 112476)

Link: http://www.ncbi.nlm.nih.gov/gene/112476
Set type: interacting protein
Association: protein-protein associations from low-throughput or high-throughput protein-protein interaction data
Measurement: association by data aggregation

Genes (2):
NRF1 SNAP25
